GO Biological Process Annotations 2023
Organism: Homo sapiens
Source: Harmonizome
curated annotations of genes with biological processes

10-formyltetrahydrofolate biosynthetic process: MTHFD1, MTHFD1L
purine deoxyribonucleoside metabolic process: DGUOK
  The chemical reactions and pathways involving any one of a family of organic molecules consisting of a purine base covalently bonded to a sugar deoxyribose (a deoxyribonucleoside). (Gene Ontology, GO_0046122)
lacrimal gland development: FGF10, FGFR2, IGSF3
  The process whose specific outcome is the progression of the lacrimal gland over time, from its formation to the mature structure. The lacrimal gland produces secretions that lubricate and protect the cornea of the eye. (Gene Ontology, GO_0032808)
regulation of polynucleotide adenylyltransferase activity: PABPN1, ZFP36
D-alanine catabolic process: AOC1
  The chemical reactions and pathways resulting in the breakdown of D-alanine, the D-enantiomer of the amino acid alanine. (Gene Ontology, GO_0055130)
establishment of Sertoli cell barrier: RAB13
  Establishment of a structure near the basement membrane in adjacent Sertoli cells of the seminiferous epithelium for maintaining spermatogenesis. The structure consists of tight junctions, basal ectoplasmic specializations, and desmosome-like junctions. (Gene Ontology, GO_0097368)
ribonucleoside diphosphate metabolic process: AK4, NUDT5, RRM1, RRM2, RRM2B
  The chemical reactions and pathways involving a ribonucleoside diphosphate, a compound consisting of a nucleobase linked to a ribose sugar esterified with diphosphate on the sugar. (Gene Ontology, GO_0009185)
regulation of aldosterone secretion: AGT, AGTR1, C1QTNF1
  Any process that modulates the frequency, rate or extent of aldosterone secretion. (Gene Ontology, GO_2000858)
cyclic purine nucleotide metabolic process: AMPD2, EPHA2, PDE9A, PTH, PTHLH
  The chemical reactions and pathways involving a cyclic nucleotide, a nucleotide in which the phosphate group is in diester linkage to two positions on the sugar residue and the base is a purine. (Gene Ontology, GO_0052652)
detection of diacyl bacterial lipopeptide: TLR2, TLR6
  The series of events in which a diacylated bacterial lipopeptide stimulus is received by a cell and converted into a molecular signal. Diacylated bacterial lipoproteins are lipopeptides of bacterial origin containing a nonprotein moiety consisting of two acyl groups. (Gene Ontology, GO_0042496)
regulation of plasma cell differentiation: CR1, IL10, IL2, XBP1
  Any process that modulates the frequency, rate or extent of plasma cell differentiation. (Gene Ontology, GO_1900098)
myoblast fate determination: IFRD1
  The cell fate determination process in which a cell becomes capable of differentiating autonomously into a myoblast regardless of its environment; upon determination, the cell fate cannot be reversed. A myoblast is a mononucleate cell type that, by fusion with other myoblasts, gives rise to the myotubes that eventually develop into skeletal muscle fibers. (Gene Ontology, GO_0007518)
fasciculation of sensory neuron axon: EPHA3, EPHA4, MEGF8
  The collection of sensory neuron axons into a bundle of rods, known as a fascicle. (Gene Ontology, GO_0097155)
diadenosine pentaphosphate metabolic process: NUDT11, NUDT3, NUDT4, NUDT9
positive regulation of electron transfer activity: COA8, COX17, COXFA4
positive regulation of ubiquitin-dependent endocytosis: VPS28
  Any process that activates or increases the frequency, rate or extent of ubiquitin-dependent endocytosis. (Gene Ontology, GO_2000397)
neuromast hair cell development: SLC44A4, TMEM132E
lycopene catabolic process: BCO2
cellular response to tetrahydrofolate: SHMT1
cellular response to bile acid: ABCB4, GPBAR1, NR1H4
  Any process that results in a change in state or activity of a cell (in terms of movement, secretion, enzyme production, gene expression, etc.) as a result of a bile acid stimulus. (Gene Ontology, GO_1903413)
dendrite regeneration: PTN
  The regrowth of dendrites in response to their loss or damage. (Gene Ontology, GO_0031104)
skeletal muscle adaptation: ACTN3, CFLAR, MYOC
  Any process in which skeletal muscles change their phenotypic profiles in response to altered functional demands and a variety of signals. (Gene Ontology, GO_0043501)
progesterone biosynthetic process: CGB3, FSHB
  The chemical reactions and pathways resulting in the formation of progesterone, a steroid hormone produced in the ovary which prepares and maintains the uterus for pregnancy. Also found in plants. (Gene Ontology, GO_0006701)
regulation of intracellular cholesterol transport: ABCA2, ARV1, NUS1P3, SCP2
  Any process that modulates the frequency, rate or extent of the directed movement of cholesterol within cells. (Gene Ontology, GO_0032383)
regulation of tRNA stability: METTL1, NSUN2, TRDMT1
sorbitol catabolic process: SORD
  The chemical reactions and pathways resulting in the breakdown of sorbitol (D-glucitol), one of the ten stereoisomeric hexitols. It can be derived from glucose by reduction of the aldehyde group. (Gene Ontology, GO_0006062)
propionyl-CoA catabolic process: NUDT7, NUDT8
  The chemical reactions and pathways resulting in the breakdown of propionyl-CoA. (Gene Ontology, GO_1902859)
regulation of glycogen catabolic process: INS, PHKG2, PPP1R3B
  Any process that modulates the frequency, rate or extent of the chemical reactions and pathways resulting in the breakdown of glycogen. (Gene Ontology, GO_0005981)
androgen catabolic process: CYP19A1, HSD17B11, HSD17B6, SPP1
  The chemical reactions and pathways resulting in the breakdown of androgens, C19 steroid hormones that can stimulate the development of male sexual characteristics. (Gene Ontology, GO_0006710)
positive regulation of podocyte apoptotic process: PLA2G1B, PLA2R1
